Organism: Homo sapiens
Source: Rat Genome Database disease ontology annotations
Evidence codes: EXP inferred from experiment; IAGP association of genotype and phenotype; IEP expression pattern; IMP mutant phenotype; ISS sequence or structural similarity

Genes annotated directly (61):
- PRMT5 (protein arginine methyltransferase 5): EXP from CTD PMID:31123343
- ABCB1 (ATP binding cassette subfamily B member 1): EXP from CTD PMID:21325069
- CD40 (CD40 molecule): susceptibility, IAGP PMID:20473910
- PIK3CA (phosphatidylinositol-4,5-bisphosphate 3-kinase catalytic subunit alpha): EXP from CTD PMID:21173233
- CDK1 (cyclin dependent kinase 1): EXP from CTD PMID:19223503
- PRDM1 (PR/SET domain 1): disease progression, IEP PMID:22321048
- KMT2D (lysine methyltransferase 2D): EXP from CTD PMID:21804550
- PRDX3 (peroxiredoxin 3): EXP from CTD PMID:16081686
- MALT1 (MALT1 paracaspase): EXP from CTD PMID:21173233
- DNMT3A (DNA methyltransferase 3 alpha): IAGP from ClinVar PMID:25363760
- EZH2 (enhancer of zeste 2 polycomb repressive complex 2 subunit): EXP from CTD PMID:20081860; IEP PMID:28438623
- GSTT1 (glutathione S-transferase theta 1): severity, IAGP PMID:20303013
- MYD88 (MYD88 innate immune signal transduction adaptor): EXP from CTD PMID:25049379; IAGP PMID:25347427; IAGP PMID:28803429 | severity, IAGP PMID:31609782
- SOD2 (superoxide dismutase 2): EXP from CTD PMID:16081686
- PRDX4 (peroxiredoxin 4): EXP from CTD PMID:16081686
- BCAS2 (BCAS2 pre-mRNA processing factor): EXP from CTD PMID:27356265
- SMURF2 (SMAD specific E3 ubiquitin protein ligase 2): ISS from MouseDO
- IL21R (interleukin 21 receptor): IAGP PMID:11821949
- BRAF (B-Raf proto-oncogene, serine/threonine kinase): IAGP from ClinVar
- CD22 (CD22 molecule): treatment, IMP PMID:25708834
- CCDC86 (coiled-coil domain containing 86): EXP from CTD PMID:23828858
- NECTIN2 (nectin cell adhesion molecule 2): EXP from CTD PMID:27356265
- RPS6KB1 (ribosomal protein S6 kinase B1): EXP from CTD PMID:19223503
- PIK3CG (phosphatidylinositol-4,5-bisphosphate 3-kinase catalytic subunit gamma): EXP from CTD PMID:21173233
- SYK (spleen associated tyrosine kinase): EXP from CTD PMID:33782605
- TBL1XR1 (TBL1X/Y related 1): IAGP from ClinVar PMID:16492805
- RANGAP1 (Ran GTPase activating protein 1): EXP from CTD PMID:27150054
- PIK3CD (phosphatidylinositol-4,5-bisphosphate 3-kinase catalytic subunit delta): EXP from CTD PMID:21173233
- IMMP2L (inner mitochondrial membrane peptidase subunit 2): EXP from CTD PMID:27356265
- TP53 (tumor protein p53): ISS from MouseDO
- B2M (beta-2-microglobulin): EXP from CTD PMID:7688627
- ICAM1 (intercellular adhesion molecule 1): disease progression, IEP PMID:12598355
- ABCG2 (ATP binding cassette subfamily G member 2 (JR blood group)): EXP from CTD PMID:21625222
- BCL2 (BCL2 apoptosis regulator): EXP from CTD PMID:16081686
- CARD11 (caspase recruitment domain family member 11): EXP from CTD PMID:25049379; IAGP PMID:18323416
- CD79B (CD79b molecule): EXP from CTD PMID:21173233; IAGP PMID:25347427; IAGP PMID:28803429 | severity, IAGP PMID:31609782 | treatment, IMP PMID:25708834
- FCGR2A (Fc gamma receptor IIa): disease progression, IAGP PMID:27282998
- CD79A (CD79a molecule): EXP from CTD PMID:25049379
- PIK3CB (phosphatidylinositol-4,5-bisphosphate 3-kinase catalytic subunit beta): EXP from CTD PMID:21173233
- FAS (Fas cell surface death receptor): EXP from CTD PMID:26192916
- GLI1 (GLI family zinc finger 1): EXP from CTD PMID:21625222
- BCL2L2 (BCL2 like 2): disease progression, IEP PMID:28094768
- DICER1 (dicer 1, ribonuclease III): disease progression, IEP PMID:25195038
- IRF4 (interferon regulatory factor 4): disease progression, IEP PMID:15701085
- MYC (MYC proto-oncogene, bHLH transcription factor): EXP from CTD PMID:27356265
- MTHFR (methylenetetrahydrofolate reductase): susceptibility, IAGP PMID:17712558
- ALK (ALK receptor tyrosine kinase): EXP from CTD PMID:22474449
- PTEN (phosphatase and tensin homolog): IAGP from ClinVar PMID:17526800
- NOM1 (nucleolar protein with MIF4G domain 1): EXP from CTD PMID:22474449
- SEC31A (SEC31 homolog A, COPII component): EXP from CTD PMID:22474449
- CAT (catalase): EXP from CTD PMID:16081686
- MKI67 (marker of proliferation Ki-67): disease progression, IEP PMID:20919850
- GSTM1 (glutathione S-transferase mu 1): treatment, IAGP PMID:20303013
- SOD3 (superoxide dismutase 3): EXP from CTD PMID:16081686
- TXNIP (thioredoxin interacting protein): EXP from CTD PMID:16081686
- GSTP1 (glutathione S-transferase pi 1): susceptibility, IAGP PMID:19338043
- BCL6 (BCL6 transcription repressor): IAGP PMID:11821949 | disease progression, IEP PMID:15701085
- SKP2 (S-phase kinase associated protein 2): EXP from CTD PMID:18850583
- PDPK1 (3-phosphoinositide dependent protein kinase 1): EXP from CTD PMID:21173233
- CDKN2A (cyclin dependent kinase inhibitor 2A): EXP from CTD PMID:21325069
- CLTC (clathrin heavy chain): EXP from CTD PMID:22474449

Shown not to apply (1):
- NFKBIA (NFKB inhibitor alpha): no association, IAGP PMID:15198731

Disease: diffuse large B-cell lymphoma
A large B-cell lymphoma that is consisting of medium-sized to large B cells with a diffuse growth pattern.
Identifier: DOID:0050745
Synonyms: diffuse histiocytic lymphoma; diffuse histiocytic lymphomas; diffuse large cell lymphoma; diffuse large-cell lymphomas; diffuse large lymphoid lymphoma; DLBCL
Parent terms: is a large B-cell lymphoma
